Organism: Bos taurus
Source: Gene Ontology annotations
Aspect: biological process
Evidence codes: IEA electronic annotation

Genes annotated directly (1):
- LARP1 (La ribonucleoprotein 1, translational regulator): involved in, IEA

GO term: cellular response to rapamycin
Any process that results in a change in state or activity of a cell (in terms of movement, secretion, enzyme production, gene expression, etc.) as a result of a rapamycin stimulus.
Identifier: GO:0072752
Parent terms: is a cellular response to ether; is a cellular response to alcohol; is a response to rapamycin; is a cellular response to ketone; is a cellular response to nitrogen compound
